# ZNF561 (zinc finger protein 561)

Organism: Homo sapiens
Source: ChEA3 tissue library, muscle
Content: genes co-expressed with the factor in samples of this tissue

Co-expressed genes (300):
ZNF69, USP6NL, NSUN3, AP3B1, DAAM1, AGPAT4, RSPRY1, N4BP2, GPATCH2, CNOT2, HDX, PPIP5K2, SPRING1, MAP9, KCTD1, RIMOC1, ZNF260, KIF2A, LUZP1, ZSCAN12, DCTN5, DOCK7, PLEKHA8, PABPC5, ZNF334,
RP11-382A20.3, BRWD3, NCKAP1, SMARCA5, SOCS4, RAI14, ZNF320, PLCXD2, SUCO, FER, STXBP4, PGBD1, ATP7A, TOP6BL, ZNF813, PARP11, ZNF286A, ZC3H14, WDR35, TRPC1, GOLGB1, KLHL7, SRGAP2B, CTNND1, KRAS,
RANBP17, ZFP82, GNAI3, SERINC5, VPS35, PHTF1, DNAH14, DDX18, G2E3, ASXL3, ZMYM2, FBXW8, ZNF600, RGL1, DNAJB14, CASP3, SMARCA1, ZNF28, COPB2, SGPL1, PIGM, IFT80, FRS2, ZNF525, HSD17B7,
DNAJC10, APPBP2, ASCC3, LEPROTL1, SLC30A6, CEP290, ARMC9, WDR41, CEP162, ALDH7A1, DPY19L3, IL1RAP, VIRMA, ZNF281, ZNF649, MAP4K5, NCBP3, ZNF140, PLAG1, MEX3C, TMEM132D, WNK3, CCDC90B, FBXO22, KDM5B,
ZNF627, GPX8, KIAA0753, SENP1, CASK, ZNF81, NSD3, CERS5, E2F5, CLHC1, ELOVL6, AQR, COG6, PMS2CL, CLDN18, MBOAT2, ZNF614, AXDND1, PANK3, PTPN13, TMEM41B, PTPRK, ZNF93, RSF1, APAF1,
SRGAP2C, LRRC27, RPGRIP1L, LDAH, MED23, TRIM44, ZNF432, CEP152, ZNF329, EXOC2, WDR5B, CAMK4, SUPT20H, ZNF597, TMEM167A, REST, INPP5F, COPB1, SLC31A1, TMEM67, SPIN1, KLHL42, DPY19L4, ACTR8, FAM151B,
TSGA10, UGGT2, SPATA31H1, SFT2D3, KIF3A, FLRT2, TP53BP1, ULK4, TLCD5, CCDC88A, MINDY2, TMTC3, MAML2, PMS2, ARCN1, SEC31A, CREB1, LSM11, ZC2HC1A, SLC35A5, MAP1B, RP11-722G7.1, ZNF83, ZNF486, CEP120,
ZNF611, TRIQK, PPHLN1, TAFA2, ZNF816, ARMH4, MINAR1, PHF14, ABCA12, CBL, SLC5A12, CHML, ZNF12, ADAM10, ZNF544, PRRC1, CDC27, PRKACB, TP53INP1, NOL4L, GORAB, PPM1D, TDG, MYEF2, ZNF254,
SLC9A7P1, CAND1, DNAH10, CHST11, CAPRIN1, MS4A5, RNMT, SEC23IP, PHF20L1, SPTLC2, CEP78, PLEKHA5, SUPT3H, MOSPD2, SPECC1, ZNF280C, SS18, CDK12, PIK3C2A, SEPTIN7, SIAH3, GNB4, TRDMT1, ANKRD42, GSTCD,
CSRNP3, SLC36A4, GNAQ, ANKRD50, CCDC6, SLC39A10, SMARCAD1, DCLRE1C, STARD4, GFPT1, CEP76, TMEM87A, ENTPD4, CLTC, DIP2B, BMPR2, TTC3, ZNF660, TBCEL, ATF6, SPATA31F1, DCAF17, WRN, ZNF702P, RNF2,
FKBP14, RC3H2, RAB1A, CCAR1, EXOC5, AFF2, CSNK1G3, ZNF610, FANCF, NPHP3, CMTR2, LEMD3, DCAF13, POLI, PGAP1, ZNF695, AJUBA, CCNC, PPP1R21, VGLL4, SLC25A32, PJA2, SRPK2, SLC67A2, MTA3,
CEP135, SPACA6, ZNF284, RCN1, IFT88, PARD6G, FLRT3, ATP6V1C1, ARMCX3, DZIP1L, TMEM260, TMF1, ARMC10, NLRP11, PPFIBP1, NUDCD2, MAGED4, VCAN, CDC42SE1, RUNDC3A, DNAI3, SLC30A7, HMGCR, RPL23AP82, PAQR5
